# regulation of dopamine uptake involved in synaptic transmission

Organism: Xenopus laevis
Source: Gene Ontology annotations
Aspect: biological process
Evidence codes: ISS sequence or structural similarity

Any process that modulates the frequency, rate or extent of the directed movement of the catecholamine neurotransmitter dopamine into a cell.

Genes annotated directly (1):
- gdnf.L (glial cell derived neurotrophic factor L homeolog): acts upstream of or within, ISS

Identifier: GO:0051584
Synonyms: regulation of dopamine import involved in synaptic transmission
Parent terms: is a regulation of neurotransmitter uptake
Regulates: regulates dopamine uptake involved in synaptic transmission
